DGIdb Drug Targets 2026
Organism: Homo sapiens
Source: Harmonizome
Sets of proteins targeted by drugs by data aggregation

ROSUVASTATIN CALCIUM: HMGCR
L-368,899: OXTR
SC-19220: PTGER1, CYP2D6
COMPOUND 22 [PMID: 38085679]: WDR5
OSI-7904L: TYMS
CISAPRIDE MONOHYDRATE: HTR4
INHIBITOR E18: SLC6A19
COMPOUND 10H [PMID: 20832306]: MLYCD
GA-DOTA-NOC: SSTR2
GLUCOSAMINE: IL1B
RELAXIN: RXFP2, RXFP1, RXFP3
REVEGLUCOSIDASE ALFA: GAA
DESGLYNH2-D(CH2)5[TYR(ME)2,THR4,ORN8]OT: OXTR
NPY-(26-36) (PIG): NPY2R
COMPOUND 18 [PMID: 32330443]: SPTSSB
JNJ-47965567: P2RX7
NEUREGULIN-1: ERBB3, ERBB4
COMPOUND 3A [PIPIONNE ET AL, 2018]: MAP3K14
FLUORESCEIN: SLC22A8, SMAD3
[125I]SCH23982: DRD1
BIIL 260: LTB4R
NANOLUC R3/I5 CHIMERA: RXFP3, RXFP4
DIMETHYL FUMARATE: KEAP1, GSTP1, NFE2L2
  An enoate ester resulting from the formal condensation of both carboxy groups of fumaric acid with methanol. Used for treatment of adults with relapsing forms of multiple sclerosis. (Chemical Entities of Biological Interest Ontology, CHEBI_76004)
PYRIDINE-2,5-DICARBOXYLIC ACID: P4HA1
[3H]-TCS 1102: HCRTR1, HCRTR2
PNEUMOCOCCAL POLYVALENT VACCINE: TNF
BEVACIZUMAB 111IN: VEGFA
ML SA1: MCOLN2, MCOLN1, MCOLN3
PICOTAMIDE: TBXAS1, TBXA2R, CYP3A4
INSULIN HUMAN: INSR
